Phenotype: larval A1-7-innervating VO1 motor neuron
Species: Drosophila melanogaster
Database: FlyBase phenotype annotations (phenotypic class, or the anatomical structure affected)
Description: RP4 neuron that innervates the internal ventral oblique muscle 1 (VO1; muscle 30) of segments A1-7. Its dendritic arborization occupies the intermediate domain of the ventral nerve cord neuropil. It exits the ventral nerve cord via the anterior root of the intersegmental nerve fasciculating with the ISNb nerve branch. Its soma is located in the segment anterior to the muscle it innervates (Landgraf et al., 1997). The VO1 neuron found in the metathoracic neuromere switches muscle targets during metamorphosis to become adult persistent motor neuron 30-Ib (Banerjee et al., 2016). The VO1 cells of (at least) abdominal neuromeres 1-3 die during metamorphosis (Banerjee et al., 2016).
Identifier: FBbt:00002223
Synonyms: A1-7 MN30-Ib
Parent terms: is a larval VO1 motor neuron; is a abdominal segment motor neuron; is a larval lateral A1-7-innervating ISN motor neuron

Genes whose perturbation gives this phenotype (1):
- side (sidestep): side<D609> PMID:11301002
